# FEZ2

Organism: Homo sapiens
Source: miEAA, NPInter mature

microRNAs (84):
- hsa-miR-101-3p
- hsa-miR-1183
- hsa-miR-1197
- hsa-miR-1283
- hsa-miR-130a-3p
- hsa-miR-130b-3p
- hsa-miR-1323
- hsa-miR-143-3p
- hsa-miR-148a-3p
- hsa-miR-148b-3p
- hsa-miR-152-3p
- hsa-miR-155-3p
- hsa-miR-15a-3p
- hsa-miR-15b-3p
- hsa-miR-16-1-3p
- hsa-miR-17-3p
- hsa-miR-186-3p
- hsa-miR-187-3p
- hsa-miR-1912-3p
- hsa-miR-195-3p
- hsa-miR-197-3p
- hsa-miR-200b-5p
- hsa-miR-200c-3p
- hsa-miR-218-2-3p
- hsa-miR-223-3p
- hsa-miR-224-3p
- hsa-miR-298
- hsa-miR-301a-3p
- hsa-miR-301b-3p
- hsa-miR-3161
- hsa-miR-3163
- hsa-miR-3174
- hsa-miR-335-3p
- hsa-miR-342-3p
- hsa-miR-374b-3p
- hsa-miR-384
- hsa-miR-424-3p
- hsa-miR-4253
- hsa-miR-4263
- hsa-miR-4277
- hsa-miR-4282
- hsa-miR-429
- hsa-miR-4295
- hsa-miR-448
- hsa-miR-454-3p
- hsa-miR-495-3p
- hsa-miR-497-3p
- hsa-miR-509-3p
- hsa-miR-513c-5p
- hsa-miR-514b-3p
- hsa-miR-519a-3p
- hsa-miR-519b-3p
- hsa-miR-519c-3p
- hsa-miR-520g-3p
- hsa-miR-520h
- hsa-miR-522-3p
- hsa-miR-539-5p
- hsa-miR-544a
- hsa-miR-548a-3p
- hsa-miR-548a-5p
- hsa-miR-548b-3p
- hsa-miR-548c-3p
- hsa-miR-548d-3p
- hsa-miR-548e-3p
- hsa-miR-548f-3p
- hsa-miR-548h-5p
- hsa-miR-548i
- hsa-miR-548j-5p
- hsa-miR-548k
- hsa-miR-548o-3p
- hsa-miR-548w
- hsa-miR-548x-3p
- hsa-miR-551b-3p
- hsa-miR-559
- hsa-miR-5688
- hsa-miR-569
- hsa-miR-577
- hsa-miR-580-3p
- hsa-miR-584-5p
- hsa-miR-589-3p
- hsa-miR-603
- hsa-miR-616-3p
- hsa-miR-7-1-3p
- hsa-miR-7-2-3p
